Organism: Mus musculus
Source: Mouse Genome Informatics, Mammalian Phenotype annotations of single-gene genotypes

Genes whose perturbation gives this phenotype (5):
- Arhgef1 (Rho guanine nucleotide exchange factor 1): Arhgef1<tm1a(EUCOMM)Wtsi>/Arhgef1<tm1a(EUCOMM)Wtsi>
- Gmds (GDP-mannose 4, 6-dehydratase): Gmds<tm1a(KOMP)Wtsi>/Gmds<tm1a(KOMP)Wtsi>
- Nub1 (negative regulator of ubiquitin-like proteins 1): Nub1<tm1b(EUCOMM)Hmgu>/Nub1<tm1b(EUCOMM)Hmgu>
- Rhobtb1 (Rho-related BTB domain containing 1): Rhobtb1<em2(IMPC)Ccpcz>/Rhobtb1<em2(IMPC)Ccpcz>
- Sik3 (SIK family kinase 3): Sik3<tm1a(EUCOMM)Hmgu>/Sik3<tm1a(EUCOMM)Hmgu>

Phenotype: increased Ly6C-positive NK T cell number
increase in the number of NK T cells expressing the memory marker Ly6C
Identifier: MP:0013679
Synonyms: increased Ly6C-positive natural killer T cell number
Parent terms: is a increased NK T cell number; is a abnormal Ly6C-positive NK T cell number
